# TG(24:0/22:6(4Z,7Z,10Z,13Z,16Z,19Z)/22:4(7Z,10Z,13Z,16Z))

Organism: Homo sapiens
Source: Harmonizome dataset HMDB Metabolites of Enzymes
Set type: metabolite
Association: protein-metabolite associations by manual literature curation
Measurement: association by literature curation

Genes (34):
CEL, P4HB, MTTP, CPT1B, LIPF, MOGAT3, PLB1, CPT1A, APOA1, CES1, LIPC, CPT2, APOE, MOGAT2, SLC27A1, APOA5, DGAT2, MOGAT1, DGAT1, PNLIPRP1, CETP, PNPLA3, LIPA, APOB, APOC3,
PNPLA4, PNLIP, PNLIPRP2, CD36, LPL, APOA4, MGLL, LIPG, LIPE

Link: http://www.hmdb.ca/metabolites/HMDB47692
